Transcription factor: CBFA2T3 (CBFA2/RUNX1 partner transcriptional co-repressor 3)
Species: Homo sapiens
Database: TransmiR v3, ChIP-seq

Level 1: binding at a predicted promoter (160):
hsa-mir-1231, hsa-mir-99b, hsa-mir-182, hsa-mir-1228, hsa-mir-6810, hsa-mir-6859-1, hsa-mir-181b-2, hsa-mir-6806, hsa-mir-4640, hsa-mir-557, hsa-mir-4470, hsa-mir-12136, hsa-mir-3160-1, hsa-mir-6734, hsa-mir-4678, hsa-mir-1265, hsa-mir-451a, hsa-mir-6716, hsa-mir-5047, hsa-mir-3200, hsa-mir-4280, hsa-mir-1288, hsa-mir-6791, hsa-mir-5698, hsa-mir-211,
hsa-mir-5787, hsa-mir-4672, hsa-mir-1825, hsa-mir-3610, hsa-mir-320b-2, hsa-mir-6513, hsa-mir-5010, hsa-mir-4772, hsa-mir-3162, hsa-mir-3194, hsa-mir-4287, hsa-mir-21, hsa-mir-3154, hsa-mir-6825, hsa-mir-199b, hsa-mir-7844, hsa-mir-1200, hsa-mir-6771, hsa-mir-6838, hsa-mir-5584, hsa-mir-1306, hsa-mir-6728, hsa-mir-500a, hsa-mir-6776, hsa-mir-362,
hsa-mir-8089, hsa-mir-922, hsa-mir-9902-2, hsa-mir-632, hsa-mir-548ac, hsa-mir-330, hsa-mir-6741, hsa-mir-6073, hsa-mir-548aa-2, hsa-let-7e, hsa-mir-6125, hsa-mir-7976, hsa-mir-548s, hsa-mir-6777, hsa-mir-337, hsa-mir-144, hsa-mir-3646, hsa-mir-4505, hsa-mir-5684, hsa-mir-5191, hsa-mir-3615, hsa-mir-548o, hsa-mir-3198-1, hsa-mir-1291, hsa-mir-3654,
hsa-mir-3605, hsa-mir-3618, hsa-mir-3137, hsa-mir-501, hsa-mir-3937, hsa-mir-7846, hsa-mir-4489, hsa-mir-199a-1, hsa-mir-760, hsa-mir-4732, hsa-mir-4659a, hsa-mir-1260b, hsa-mir-181a-2, hsa-mir-9898, hsa-mir-6861, hsa-mir-4256, hsa-mir-4632, hsa-mir-33b, hsa-mir-3193, hsa-mir-11401, hsa-mir-4484, hsa-mir-4668, hsa-mir-661, hsa-mir-665, hsa-mir-4443,
hsa-mir-26b, hsa-mir-6784, hsa-mir-129-1, hsa-mir-151a, hsa-mir-6831, hsa-mir-4257, hsa-mir-12128, hsa-mir-4784, hsa-mir-6756, hsa-mir-6887, hsa-mir-6753, hsa-mir-3132, hsa-mir-6863, hsa-mir-4659b, hsa-mir-4289, hsa-mir-12124, hsa-mir-6504, hsa-mir-6132, hsa-mir-4425, hsa-mir-4252, hsa-mir-3651, hsa-mir-7849, hsa-mir-4635, hsa-let-7f-2, hsa-mir-6129,
hsa-mir-1301, hsa-mir-125a, hsa-mir-6077, hsa-mir-4435-1, hsa-mir-3202-2, hsa-mir-6769b, hsa-mir-6859-2, hsa-mir-5000, hsa-mir-6853, hsa-mir-6859-3, hsa-mir-188, hsa-mir-4676, hsa-mir-7159, hsa-mir-3679, hsa-mir-532, hsa-mir-607, hsa-mir-4276, hsa-mir-4645, hsa-mir-3674, hsa-mir-4427, hsa-mir-6510, hsa-mir-4728, hsa-mir-98, hsa-mir-548at, hsa-mir-660,
hsa-mir-32, hsa-mir-4781, hsa-mir-4692, hsa-mir-12131, hsa-mir-502, hsa-mir-6772, hsa-mir-4258, hsa-mir-7854, hsa-mir-500b, hsa-mir-3064

Level 2: binding at a promoter supported by high-throughput data (24):
hsa-mir-1184-1 hsa-mir-1238 hsa-mir-126 hsa-mir-1302-5 hsa-mir-1303 hsa-mir-194-1 hsa-mir-215 hsa-mir-223 hsa-mir-30c-1 hsa-mir-30e hsa-mir-3117 hsa-mir-3128 hsa-mir-361 hsa-mir-3686 hsa-mir-4485 hsa-mir-486-1 hsa-mir-5692b hsa-mir-5702 hsa-mir-591 hsa-mir-639 hsa-mir-6802 hsa-mir-6803 hsa-mir-6804 hsa-mir-7855
